# 20145155-Table2

Organism: Homo sapiens
Source: Enrichr library GeneSigDB
Set type: gene signatures transcribed from tables of published papers
Resource: https://pubmed.ncbi.nlm.nih.gov/22110038/

Genes (28):
- SDHB (succinate dehydrogenase complex iron sulfur subunit B)
- ATP5F1E (ATP synthase F1 subunit epsilon)
- CCT8 (chaperonin containing TCP1 subunit 8)
- GABRA5 (gamma-aminobutyric acid type A receptor subunit alpha5)
- EGFR (epidermal growth factor receptor)
- NDUFA7 (NADH:ubiquinone oxidoreductase subunit A7)
- TSEN34 (tRNA splicing endonuclease subunit 34)
- EIF1 (eukaryotic translation initiation factor 1)
- GFRA2 (GDNF family receptor alpha 2)
- HSPE1 (heat shock protein family E (Hsp10) member 1)
- IDH3A (isocitrate dehydrogenase (NAD(+)) 3 catalytic subunit alpha)
- IFT25 (intraflagellar transport 25)
- NQO2 (N-ribosyldihydronicotinamide:quinone dehydrogenase 2)
- HTR4 (5-hydroxytryptamine receptor 4)
- HSPD1 (heat shock protein family D (Hsp60) member 1)
- TGFB2 (transforming growth factor beta 2)
- TP63 (tumor protein p63)
- EIF4H (eukaryotic translation initiation factor 4H)
- TERF1P4 (TERF1 pseudogene 4)
- SNORD14
- CHRNG (cholinergic receptor nicotinic gamma subunit)
- GRIA4 (glutamate ionotropic receptor AMPA type subunit 4)
- EIF2AK1 (eukaryotic translation initiation factor 2 alpha kinase 1)
- HSP90AA1 (heat shock protein 90 alpha family class A member 1)
- DKC1 (dyskerin pseudouridine synthase 1)
- HSP90B1 (heat shock protein 90 beta family member 1)
- S100A14 (S100 calcium binding protein A14)
- TCEA1 (transcription elongation factor A1)

Study: PMID:20145155
